Phenotype: Chorioretinal hyperpigmentation
Species: Homo sapiens
Database: Human Phenotype Ontology gene annotations
Identifier: HP:0040031
Parent terms: is a Abnormality of chorioretinal pigmentation

Genes with this phenotype in their diseases (2):
- MICOS13 (mitochondrial contact site and cristae organizing system subunit 13): combined oxidative phosphorylation deficiency 37 (OMIM:618329, 1/1)
- OAT (ornithine aminotransferase): Gyrate atrophy of choroid and retina (ORPHA:414, frequent)
